Organism: Drosophila melanogaster
Source: Gene Ontology annotations
Aspect: molecular function
Evidence codes: IPI physical interaction

Genes annotated directly (1):
- kek6 (kekkon 6): enables, IPI with spz5 PMID:28846707

GO term: neurotrophin binding
Binding to a neurotrophin, any of a family of growth factors that prevent apoptosis in neurons and promote nerve growth.
Identifier: GO:0043121
Synonyms: neurotrophic factor binding
Parent terms: is a growth factor binding
